PMC4182888-12864 2014 6490 MOESM15 ESM.xlsx-down-mRNA-Unnamed 12
Homo sapiens, Enrichr library Rummagene signatures

Study: PMC4182888
Set type: gene sets mined from supplementary tables of open-access papers
Resource: https://rummagene.com/

Labelled down (87):
LPIN1, PRDM2, ATRX, RANBP9, ZMYND8, CAMK1D, SH2D1B, PSME4, FLYWCH1, GNB1L, CHMP7, DENND2D, PLEKHA1, CMC1, LEPROTL1, CAMK2D, ACP1, MIA3, KIF21A, IKZF1, IL16, RAB30, JADE1, KIF5C, ZNF507,
ARHGAP5, AKT3, COLGALT2, DGKE, ADD2, EED, FBXW4, FLVCR1, ZNF496, ABL2, FOXP1, SFI1, TBCD, STIM2, CD28, WDR5B, TMEM71, KLHL25, BTBD9, ZBTB10, TPRG1, KIF3A, CHIC1, DUSP16, VAMP2,
FANCA, TBC1D8B, ZNF780A, PITPNM2, PITPNC1, NSD2, CDKN1B, RORA, GIMAP4, AUTS2, USP9Y, HBS1L, ATM, TNRC6B, MGAT4A, CLEC2D, NUP43, SLC5A3, TMEM106B, TMEM181, EMB, SFMBT1, SLC10A7, KCNA3, IL13,
OR9Q1, EPHA4, TLK1, TAF8, EHMT1, CNOT6L, RNF212, MAP4, POLR3E, RBMS1, NPAT, ATAD1
